GO term: late endosome to Golgi transport
Species: Caenorhabditis elegans
Database: Gene Ontology annotations
Description: The directed movement of substances from late endosomes to the Golgi.
Identifier: GO:0034499
Synonyms: prevacuolar endosome to Golgi transport; PVE to Golgi transport
Parent terms: is a retrograde transport, endosome to Golgi; is a Golgi vesicle transport
Aspect: biological process
Evidence codes: IBA biological aspect of ancestor

Genes annotated directly (1):
- snx-3 (Sorting nexin-3): involved in, IBA
